Organism: Rattus norvegicus
Source: Gene Ontology annotations
Aspect: cellular component
Evidence codes: IBA biological aspect of ancestor; IDA direct assay; IEA electronic annotation; ISO sequence orthology; TAS traceable author statement

Genes annotated directly (11):
- Polr1c: part of, IEA; ISO
- Polr2sl1: part of, IBA
- Polr1h: part of, IBA; ISO
- Polr1f: part of, IBA; ISO
- Polr1e: part of, IEA; ISO
- Polr2k: part of, ISO
- Polr1d: part of, ISO; IEA
- Polr2f: part of, TAS PMID:10393248; IBA; IEA; ISO
- Polr2l: part of, IBA; ISO
- Polr1a: part of, IDA PMID:9422795; IBA; IEA; ISO
- Polr1b: part of, IDA PMID:9422795; IBA; IEA; ISO

Genes annotated directly: part of, IBA; IEA; ISO (4):
- LOC120098305 (DNA-directed RNA polymerases I, II, and III subunit RPABC3-like)
- Polr1g
- Polr2e
- Polr2h

GO term: RNA polymerase I complex
RNA polymerase I, one of three nuclear DNA-directed RNA polymerases found in all eukaryotes, is a multisubunit complex; typically it produces rRNAs. Two large subunits comprise the most conserved portion including the catalytic site and share similarity with other eukaryotic and bacterial multisubunit RNA polymerases. The remainder of the complex is composed of smaller subunits (generally ten or more), some of which are also found in RNA polymerase III and others of which are also found in RNA polymerases II and III. Although the core is competent to mediate ribonucleic acid synthesis, it requires additional factors to select the appropriate template.
Identifier: GO:0005736
Synonyms: DNA-directed RNA polymerase I complex
Parent terms: is a DNA-directed RNA polymerase complex; is a nuclear protein-containing complex; part of nucleolus
